Organism: Homo sapiens
Source: Harmonizome dataset GTEx Tissue Gene Expression Profiles (part 1 of 3)
Set type: tissue
Association: gene-tissue associations by differential expression of gene across tissues
Measurement: gene expression by RNA-seq

High expression (796):
CEL, NME2P1, INS, CTRB1, GCG, FBXW12, EIF4EBP1, GPR119, OR6M3P, CELA3B, TECPR1, CPB1, LINC00339, CELA3A, SEL1L, AMYP1, CELP, CUZD1, IAPP, FREM2-AS1, CPA1, CELA2A, PPY, SERPINI2, TPST2,
AQP12B, CXADRP3, AQP12A, PNLIP, BANF2, AMY2B, HSPA8P5, PLA2G1B, AMY2A, CLPSL1, PRSS3P1, SYCN, GP2, KIRREL2, CTRB2, REG1A, PRSS3P2, AMY1C, CTRL, PRSS1, PNLIPRP1, PNLIPRP2, G6PC2, PTF1A, REG1CP,
AMY1A, CTRC, SPINK1, SPACA3, PSMD6, TMED11P, CLPS, RBPJL, REG1B, CPA2, CELA2B, ERO1B, REG3G, NLE1, ANXA4, PDIA2, PRSS3, MYLKP1, IFITM5, BACE1, NOMO3, TEX11, AMY1B, PM20D1, SRPRA,
SHISAL2B, PSMD6-AS2, SLC30A8, KSR1, KLK1, ERP27, NOMO1, BNIP3, OR8D4, PRDX4, OR6M1, HERC2P10, KCNK16, ITM2BP1, BNIP3P1, SND1, OR6T1, CDRT15P3, PPP2R2D, ARPIN, PMFBP1, SLC43A1, OR9I1, GOLGA8CP, SLC39A5,
GNMT, PDX1, SCTR, GSG1, ARL5C, ANKRD62, LINC00837, CALCP, GPR150, LHFPL5, PGGHG, RRBP1, ADAM7, TDH, OR7E66P, GRPR, TPRN, SERP1, OR10G4, PDCD4, SRPRB, GCAT, SLC33A1, IL22RA1, SLC38A5,
NRG4, OR4D5, GATM, DHRS12, ZNF710, BHLHA15, MATN4, TAF1D, TMEM225, GUCA1C, LGR4, AQP8, UNC93B3, XBP1, GRB10, NOMO2, SLC9A7P1, TRBV5-3, TMED6, MID1IP1-AS1, MNX1, NOA1, NOPCHAP1, P4HB, NANOGP7,
C2CD4B, GLP1R, TRBV7-1, IFRD1, CATSPERB, MPV17L, FKBP11, DNMT3B, POTEC, ALG5, GOLGA8UP, COMTD1, ZNF98, RPL6P30, OR10G9, GOLGA8DP, OLIG3, ERICH5, LRRC74A, ASCL5, ENKD1, MIX23P3, TRBV6-7, TMEM52, PLXNA2,
GMNN, CCDC110, REG3A, TEKTL1, HDLBP, FKBP9P1, CLPSL2, SCGB1C1, NR5A2, HSPA8P6, XPNPEP1, MBOAT4, SEC61B, SEC61A1, PSEN2, RNA5SP341, MIR3179-1, OR10N1P, OR10D4P, IFNL2, CFTR, SNRPGP4, POLR1D, NDUFA5P6, SLC30A2,
TRBV12-1, PWRN2, OR4K11P, GAPDHP36, C10orf120, GOLGA8EP, PACSIN2, TMEM97, SSR3, PLEKHH3, EEF1B2P2, PAFAH2, ZNF33B, VTRNA1-3, TMEM51-AS2, SLC4A4, LDHAL6EP, NAA16, OR10S1, PLUT, SPAG4, EEF1B2, SLC38A9, DAP, CHST4,
ANKEF1, FAIM, TUBBP6, EPB41L4B, BDKRB1, EEF1B2P3, MAGEB17, SNX19P1, CHRNB3, CEACAM16, OR7E160P, GALR3, TC2N, B3GALNT2, BCAT1, PYCR1, RPS20P22, PCDHA4, AKR7A3, ONECUT1, TRBV29OR9-2, RPS3AP46, CALHM3, RCL1, IMPA2,
RNA5-8SP3, LMF2, EIF2AK3, HSPD1P11, CGB3, TRBV5-7, OOEP, GPHA2, PPY2P, TRBV24OR9-2, TRBV8-2, MOB3C, TM7SF3, CLDN10, RPL15P20, HOMER2, HMGB3P27, BRSK2, RARRES2P1, FGF12-AS2, NANOGP1, HM13, ALDH1L2, SPSB4, PABPC4,
VPS25P1, FAM167A-AS1, ARSL, MBL1P, SYBU, CCDC172, LFNG, PAK3, TRPV6, CASR, LINC00661, FAM217A, ATP5MGP7, SWT1, NOB1, ZNF622, MIR3179-2, IMP4, RPL13AP3, KIAA1549, CYP3A43, FUT1, RNASE1, ZNF706, CIROZ,
FSCN2, SERPINA4, ARHGDIG, IZUMO1, MAP3K21, SST, DUSP8P1, SNAP23P1, TRBV7-4, MTRNR2L6, RPS20P1, ST6GALNAC4, ANP32BP3, LARP1B, LINC00332, SNHG8, NUCB2, SERPINA3, EGF, HSD17B8, CLDN6, NPHS1, AGGF1P3, PKHD1, KASH5,
GOLGA8B, LEFTY1, MIR597, SHC2, SNORA78, MKNK1-AS1, CRYBA2, ITPRID2, NEURL3, ACSM6, VN2R9P, FER1L5, IFNL3P1, PPP1R36, SRM, UBE2U, MKNK1, UBE2F, TIPARP-AS1, TRIM50, MIR924HG, FGL1, AMBP, CRP, IFT20,
APOA5, UMOD, ALB, GLRA1, MUC6, C19orf48P, GAD2, TTR, F11, FXYD2, APCS, LHB, TRBV6-8, RPL7L1P11, GAPDHP23, FFAR1, AKAP7, SFRP5, OR10J6P, CRH, SLC25A15, ZBTB42, ZNF485, HSPB9, KRT19P4,
FAM169BP, LINC00671, CCDC196, A4GNT, CTSLP4, SARDH, MAT1A, PDZD8, GC, TBC1D30, PAIP2B, MAT2A, MAFA, RPS2P35, TRBV23OR9-2, RPSAP55, TIFA, EEF2, SLC39A14, SLC16A10, ICA1, HSD3BP3, TRIM51DP, CDC42P2, REG4,
ZNRF2P1, CTSLP1, KANK4, SSR4, PPP1R14B, P4HA2, HERPUD1, EPO, MYLK2, PGCKA1, TMEM163, PRSS58, P4HA2-AS1, TP53INP1, DEFB134, ATP5F1EP1, KCMF1, NEUROD1, WDFY2, SYT6, CNIH3, PTCHD3, MBD3L1, PRELID1P2, LGALS2,
DCDC2, RNF186, TMED9, SLC16A12, CFC1, ZFPM1, TMEM186, MIR611, NOSIP, ANXA9, SYNGR4, SLC38A10, TEAD4, GLS2, CERS4, C5, GAS5, EEF1AKMT3, MTND2P11, FAAH2, TMED2, INS-IGF2, UBE2V1P3, VPS51, SSR2,
HSD3BP1, HSPA8, LINC00616, ZNF804B, RAB3D, IMPDH2, RFX6, OR10G8, LRIG1, SLC25A45, RPLP0, PLPP5, SPX, RPS9, ZNF189, OR10G7, GSTA2, MIR621, ANGEL1, TRBV5-4, PGM3, RBM20, SLC25A51P3, CTSLP6, DPEP1,
AQP1, TEX47, SLC2A14, RPS2P48, TM4SF4, POMC, FAM174B, ZAN, TFF2, OR4F21, EIF3LP2, SLC38A3, HHIP-AS1, NKX6-1, COCH, SUCO, YWHAQP5, PDGFA, RNU4-1, FOXA3, SLC22A31, IGBP1, CBS, HPN-AS1, ACVR2B,
MRM3P2, CXCL11, RPLP0P6, TMEM258, CCKBR, CBFA2T3, PRELID1, TIMCC, RPL37P15, RPH3AL, GSTA7P, RPL36AL, FAM245A, TENT5C, ZFY-AS1, C3P1, HPN, GJD2, PLSCR2, ONECUT2, SLC9C1, PRSS16, ATP4A, SCGN, ERRFI1,
CRHR2, ECE2, IL12RB2, FIGLA, SLC1A2, GAPDHP70, RPS2, CAMK2N2, RPS2P46, LINC00960, INSR, MTUS1, NKX2-2-AS1, DNAJB9, SH3YL1, ITIH4-AS1, SCLY, SYVN1, FICD, RPL17, NKX2-2, CTSLP2, MIR7-3HG, KCND3-IT1, GTF2E2,
CCDC198, SLC3A1, LINC00319, TRBV6-4, GKN1, RPL3P9, SNX19P3, PAX6, CLDN10-AS1, FLRT2, RPSAP54, DLG3-AS1, RPL7P31, SCRT2, CUBNP1, BEGAIN, APOH, SEC61G, NPM1P32, MACO1, CTNND2, GPR148, RPL10, CLUHP5, PUS3,
HTR3A, HABP2, RPL41P1, ETV2, RPL23AP50, HNRNPA1P59, PIGM, MSRB1P1, SLC35D3, N4BP2, GRASLND, LINC00261, PARD6A, HAMP, PEX6, SPCS3, TCEA3, VGF, RFTN1P1, LNX2, SLC25A22, INTS10, HPX, CRACR2B, SERPINA6,
SLC17A4, ANPEP, CALCB, UCN3, GSTM3P1, DNASE1, RPSAP8, HID1, C6, RNU6-15P, MIR4680, FGA, SCG5, PRELID1P1, KRTAP1-1, RNA5SP40, TMEM72, H2BC2P, ADAMTS17, JADE1, GFI1, PVALEF, FNDC1-IT1, LINC00543, RPS2P55,
SIX3-AS1, PRODH2, PRR35, RFPL4AP1, CHCHD3P2, CYP3A4, CDX2, CYP4F9P, RNU6-6P, SERTAD4BP, UNC79, SLC17A6, CNIH2, MGAT4A, ZNF165, EEF1A1P38, MEP1A, ASNSP1, RPL3L, DGCR5, GGTLC1, TESC, TRBV10-2, MIR29B2CHG, ANKRD53,
RNF212, AMER3, GAS2, RPS5, WASF5P, ERN1, RNU6-35P, CYP27B1, IGSF23, FAM27C, FAM201A, RPS2P5, SERPINI1, SNX18P3, RBP1, STMND1, GHSR, FOXA2, LHFPL4, APPL1, LINC00434, TMEM131L, CECR3, SCARNA18, RPSA,
SCML2P1, SCG3, AKR1C6P, GPR6, ST8SIA3, KCTD14, LRRC59, SMPDL3B, GNAS-AS1, VAV2, FBXO2, RNA5SP37, SLC22A9, UBE2CP4, MYO3A, SH3BP4, ENTPD3, FAM3B, TRBV7-7, EDEM3, GKN2, MUC5AC, RHOBTB3, SPP1, RPL23AP77,
LINC00379, PGAP6, C3orf52, MST1L, PAX4, SLC41A1, RAD51AP2, OR10Q1, SLC37A4, LINC00668, MOXD2P, GRM4, SALL4, TIMM9, ENTREP2, ETV5-AS1, TRBV11-1, IGFN1, CXADRP1, CPLX2, TRHDE, RPL7A, EPHA8, EPB41L4A-AS1, SIX3,
CMTM8, OR8B4, RPL7AP30, ZNF432, ZSCAN2, RNA5SP462, GAMT, CTSLP3, MYT1L, CABP7, KCTD16, SRP72P1, SCAMP5, MAP6D1, SOCS7, APLP1, NADK2-AS1, AMELY, SNORD2, BAAT, LINC02905, PTGER4, KCNK3, H2BC1, SLIT1,
HTT, EXOSC5, RPSAP15, IQCF6, CPB2, CRAT, FBP2, CYS1, CHRM3-AS1, TATDN1, ANKRD20A4P, GPT2, PRDM13, GAPDHP32, EEF1D, PTPRN, OCLM, CADPS, NUPR1, DPP10, SLC35G1, ZNF503-AS1, SPATA13, PYY2, SETD6,
LTO1P1, MINAR1, ABCA5, CA9, UNC5CL, C4BPA, ANKRD20A2P, GAPDHP21, MYCL, CELF3, ANXA10, CCDC112, RPS7P4, CYB561, RN7SL1, HIGD2B, FAM230A, IGFALS, NAT16, VTCN1, GUCA2A

Low expression (5631):
GHITM, NUCKS1, DDA1, BLTP3B, DENND1A, HMCES, PINK1, DCAF6, UBL5, PSMD1, UBE2L3, MRPL47, EIF4E2, TWF2, USP38, TOMM40L, MFN2, SDHC, MICU1, MRGPRX3, PRDX1, NDUFB6, LAMTOR5-AS1, DNAJA2, MRPL28,
ZFAND6, TTC1, PFDN2, GAPDH, UBE2K, AP1M1, PSMC2, PSMC4, CDC123, HMGB1P8, MIMS1, MTRF1L, DHFRP1, SUB1, SUMO1, MSRB2, IWS1, C1DP1, LSM10, HSP90AA1, DHFR, GPX4, BTBD6, PSMB4, SUPT4H1,
UBQLN2, SLC25A11, CYCS, PSMB3, SCO1, NSFL1C, C1D, LYRM7, MTFMT, ELOC, ATP5F1E, TIMM8A, SIRT2, GSK3B, OSBPL11, NFKBIB, TRMT1L, RNF123, CIAO2B, AHSA1, DPH3, AKIRIN2, TRIM69, ELOB, CDC26,
RBX1, PMS2P5, UBE2E2, PSMA1, OGFOD1, PSMD2, TRAPPC8, GRPEL1, RNGTT, ZMAT2, LAMTOR5, SNAPIN, SRA1, CCDC18, HDIP1, CTNNBL1, BCAS2P2, RAB7A, MRPS6, PSMD7, PAF1, ENY2, FECH, KLF12, HDGF,
TRAPPC3L, USP10, FAM74A3, CLEC16A, ST8SIA6, ILRUN, GAPDHP65, POLR2J, SSBP1, PEX14, GLYATL1P2, RELT, POLR3GL, POLR2E, IAH1, ODAPH, GPI, OAZ2, KRT8P12, VPS18, DCPH1, STIP1, RAB21, PARG, MAT2B,
CA5BP1, MLF2, GLE1, BABAM2, CHMP2A, LARP7, ELP3, EPHB1, CACYBPP2, MRM2, CRKL, ACSL4, SUMO1P4, UBE2SP2, BABAM1, PEX19, EIF4E, PSMD4, SLC16A1, ANP32E, WDR12, PSMD11, PGK1, SMG5, PPP2CA,
AKAP14, SUMO3, ARL8A, PSMB2, ALKBH5, HSPA4, FKBP3, RAB1B, DCUN1D1, PSMA4, PRKAR1A, ACTR6, WASHC3, TBK1, USF2, ZFAND3, PPP2R5E, STMP1, MAP1LC3B2, PUF60, TPI1P1, SEC23A, PANK4, PCNT, PSMC1,
PSMB6, SEC31B, ELK1, ZBTB43, NDUFAF1, KCNAB2, NDUFA12, MRPS18C, SPAG7, TOMM40, ST3GAL2, STAU2, TBCAP1, EIF4G3, MARCHF7, LONP1, LRRC40, KPNA4, MRPL4, PAK2, COG4, PPP1R15A, UBE2D1, GSTO1, PRDX3,
PPARD, AKIRIN1, NDUFB8, YPEL5, KCTD21-AS1, NR1H2, VPS37A, ATOSB, NDUFS2, FASTKD5, TPI1, CDADC1, ABRAXAS2, ZKSCAN5, GPKOW, PDCL3P5, MED4, MARCHF2, MAP1LC3B, PCMT1, PPM1A, NAPA, TXNRD1, ARMC6, PSMA7,
PMS2P1, KCTD20, GNA13, HSPH1, MAP2K4, WDR53, LRSAM1, PARP3, AKR7A2P1, PLAA, SRP9P1, PCGF5, MRPL13, GFM2, DAZAP2P1, YTHDF3, NSL1, CCDC51, VTA1, PIP5K1A, B4GALT5, ZFYVE1, PRKACA, TMLHE, MRPS5,
BMP6, ZNF587P1, ACSL3, KDM2A, PNPLA8, RBM8A, MAD1L1, PIR, RPL5P13, MAP2K1, ATP5MC3, OSGIN2, H2BC11, KCTD21, MORF4L1, HCCS, PI4K2A, HSP90B3P, CPPED1, WNK1, YY1, HMG20A, WDCP, ZNF274, RPL7AP14,
BTBD1, OSER1, TADA3, CYB5B, WBP1L, SLC25A44, UQCRC2, ASB8, PTPN1, DNAJC8, KIAA0232, NMT1, CRIPT, MYBL1, ZBTB7A, ANXA7, SNRPGP10, SOD1, GRK5, UBA1, AP2M1, AP2A1, TXNDC9, THAP1, VAMP7,
PTGES3P1, PAIP2, LIN7A, MAPRE2, PPP4R2, MRPS31, PCYT1A, HAPSTR1, ATP5MG, NREP, PSMA5, KPNA3, DYNLT1, LARS2, SNX3, POP4, STOM, FXR2, OPA1, PHAF1, UBE2D3, CAPZA2, MDH1, FOXE3, BCL7B,
RRN3P2, NCOA2, TIMM10, SPRTN, PATL1, PPID, RAP1A, CNIH4, CHMP1B, PPP6R1, LINC00649, UQCC4, NUP58, NDUFAF3, NBR1, CYP27A1, RBM42, GOT2P2, NR1I3, HIGD1AP14, ETS2, VAMP5, AUNIP, LRIF1, USP14,
DUS2, LINC00310, ATAD1, TMEM250, C19orf47, UBE2SP1, MCOLN1, FLCN, ARL5A, CACYBP, SNRNP27, CARD19, PHAX, PTCD2, SSH1, ISCA1P1, GAPDHP1, RAP2A, DPYD-IT1, PSMD8, ANP32A, EFR3A, SLC2A3, APOL2, DELEC1,
UBAP1, OGDH, SVBP, ZFP1, MED14OS, OAT, SYAP1, EXOC5P1, ABHD17B, FLOT1, RAB30, ARMH3, RBM8B, MORF4, LIN54, RTN4, GADD45A, MSNP1, CEP170, CKAP5, HLA-DRB9, MTMR14, LSM4, HNRNPKP4, RBBP4P5,
CCNY, UVRAG, AGL, MRPS10, LRRFIP2, ZSWIM1, SNRPD3, SLC51A, SEPTIN9, GTF2H3, LZIC, SUPV3L1, UBAC1, UROD, SPDYE3, KNSTRN, AIFM2, UBE2N, EMC8, SERINC1, KYAT1, GOLGA6C, TMCC1, TNFRSF1B, TRMT10C,
SH3BP5L, ESD, PFDN6, PHC2, SDHA, TBCAP3, BZW1, USP32, RAD21, RAB14, GATB, YWHAG, LLPH, TMEM63B, GLRX5, NDUFB4, RPL21P44, GRHPR, SEC61A2, GZF1, BCAS2, MFSD2B, FBXO38, VCP, TTI2,
CDKN3, UBE2V2, CDC27, KPNA6, TPRG1L, FGFR1OP2, NDUFA9, POMP, PSMD14, CUL1, PIN1, RAB3A, USP5, RRAGA, TFE3, DRAP1, IDH3A, RPL26L1, MTRR, RNF111, PSMC1P1, TFDP1, ALKBH1, OPTN, IDH3B,
PSMD3, H4C8, NFATC3, TAB2, IMPA1, ZC3HC1, FEZ1, LIX1L, UGP2, RC3H2, RABEP1, RLF, INGX, NFE2L2, SERTAD1, EXOC2, RUVBL2, RPUSD2, UBQLN1, STK11, TRMT61B, CYB5R3, CAPZB, RBBP8P1, COQ3,
BAG6, AK1, ZCCHC10, DDX3X, SNF8, SNRNP35, SEMA7A, MTM1, ALAS1, GTF2A2, ANKRD34A, CHMP5, PRCC, CORO1C, UBE2S, CD226, NTAN1, DNAJC7, SRP14, KPNA1, SAP18, UFD1, PELO, TXN2, TANK,
VBP1, ELP5, SDHD, RRN3P3, C1QBP, PI4KA, ADM, RPF1, YAF2, TIMM50, CERT1, ITGB3, PSMA3, JOSD2, XAF1, SLC4A5, INO80C, TFRC, SLC9A9, MRPS30, OXSR1, ABHD6, RANP1, KIR3DX1, KLHL2P1,
UBC, SMIM12, PPFIA4, TXLNB, MED31, RNF11, PIAS2, CAPN3, MARCHF5, C1orf50, CSNK1A1L, ADAM19, PPP1R3G, CLDND1, FLVCR2, RAE1, DENND10, LAP3, MYL3, PHB1, TBC1D14, NDUFA2, FAM216A, TFPT, TMED5,
HTR4, SLC16A3, SLC25A46, PDSS1, PEX3, NUDT16, RAN, ATP5PB, CSNK1A1, AP4E1, BLCAP, COMMD1, PSMD13, CHST7, AFF3, WDR7, SDHDP6, UHMK1, TLR4, SBF2, TEX30, IRF2, TIMM17B, ARMC1, TEFM,
HTRA2, RAD9B, CAMK2D, GBP2, SETX, NAP1L4, NOP10, NDUFB3, FAH, THRAP3, PIK3R1, ANXA6, TBC1D7, TRAPPC10, COX6B1, MTG2, MORF4L1P1, KPNA2, PPIG, BNIP3L, TKTL1, MRPS35, SCYL2, FABP3, BCAS3,
MIDEAS, H2AZ2, ABCB4, ZC3H11B, DYNLL2, MRPS18A, MRPL42, KGD4, ZEB1, PLEKHO1, UBE2M, GTPBP10, FOXRED1, SLC25A32, AP5M1, YWHAB, COL23A1, RFTN1, PHF23, GFOD1-AS1, KLHL8, DEK, PDE4B, RMDN1, SUV39H1,
OIP5-AS1, INTS12, SKP1, KCNK7, HINT1, TADA1, SMCO1, BZW1P2, RAD23A, TRNT1, LIN52, TBC1D25, MAPDA, OVGP1, CNIH1, PAGE2, SKP1P1, ZNF654, TIMM23, ACTR2, IPPK, COX15, MED4-AS1, ATP6V1E1, MALSU1,
DESI1, XXYLT1-AS2, PLGRKT, C5orf58, TIMM17A, NDEL1, SPTA1, SNRPB2, GAPVD1, TFAM, SNX6, RNF10, TMX4, GLYR1, RNASEH1P2, MCHR1, ORC4, RBSN, ASPRV1, NAA15, ATP5PO, NDUFS1, FNBP1, CIDECP1, UBE2T,
FAABTP, ITCH, OSTN, SNUPN, CUL2, WBP4, C21orf91, PDHB, SNRPG, DSE, COX8A, SYNE3, SSB, LRRFIP1, DNAJB6, RNU6-53P, FEZ2, TIPRL, MAGEB2, DHDH, NAA50, E2F3, MEGF9, PRPS1, EXOSC7,
STX4, PSAP, H2AC13, TANGO6, SPRY3, SPACDR, CLTC, PRPF31, ALYREF, RAB6A, TCAIM, PDRG1, ANAPC11, CCM2, ALDH2, ATP13A3, DDIT3, UBXN2A, CHCHD3P3, SLC47A1, INTS2, PSMA6P1, FAM168A, DCAF5, NACC1,
KLRG1, EMC3, SH3KBP1, MSN, YY1AP1, NUFIP2, HSPA1L, RPS12P31, FDFT1, PNPLA6, PPP3R1, MIR3918, PCNX1, SPMAP2L, ACOT8, VDAC3, MRPS7, PGK1P2, AKTIP, ATP5F1B, ATP2A1, HIKESHI, ATP6V0A1, PHF20L1, POLR2D,
HSPA8P3, CCSER2, BPGM, RCSD1, HMGB1, RALBP1, GBP1, GRB2, CDK5RAP1, ZNFX1, C22orf15, G3BP2, RTF1, PDCD1LG2, SAR1A, SDHAF2, BBIP1, CKAP2, IGKV1OR-2, GAL3ST2, ZCCHC2, PPP2R2A, SHISA8, ABCB6, SYTL3,
MRPL14, CYB5R4, TIPARP, MRPL18, MMD, HMGB1P1, KATNAL1, SIK3, ZNF385A, PMPCA, CCDC124, GSG1L, IDI2-AS1, PICALM, H2BC6, GRIK4, C1GALT1, MIR5006, COLQ, PRSS57, SPG21, CNEP1R1, GRID2, OVCH1-AS1, MTO1,
NT5C2, NUDT3, UEVLD, THOP1, CLEC2B, PTP4A2, PROB1, RAB5B, LINC00304, SRGN, SUGP2, QRSL1, WDR44, RASGEF1B, USP9X, KLC1, RMND5A, KBTBD2, CHMP7, AGGF1, RNF146, LDLRAD4, EHD3, HMGB1P24, RPL34P6,
TSSC4, RTL9, MRGBP, RAB8B, DR1, OXNAD1, ATP6V0D1, PPP1R2P1, OR52N4, DNAJA4, SCAF1, ITGAD, GRK2, RALB, RTTN, C19orf53, TAF7, HIGD1A, C1orf216, POLR3K, CAB39, HTR5A, TP53TG1, LAMTOR1, CACUL1,
C1orf54, FLAD1, NARF, FAM124B, CDHR4, NDUFAF7, BTN1A1, CNOT4, MAPK14, CHMP4BP1, CDK17, FH, CCNH, GSK3A, CLK3, IL13, TDRD15, LINC00427, HSPA9, TRIM37, CREM, GSDME, HUS1B, ABHD13, MEF2C,
LTA, RPS4XP1, ZNF569, NKAP, CTSB, ZNF438, UTS2B, ZYG11B, RPA2, RLIM, MPZ, MIR302B, BNIP2, MAF, GPN3, TMEM11, AGPAT1, LGALS1, CLASP1, WDR26, TRPC2, MAX, EMC7, CZIB, DENR,
TMEM81, LRFN4, MRPS27, DNTTIP1, MED6, CCT5, ACSM4, MEF2C-AS1, CDC42, DLAT, CELF1, STAC, HNRNPM, CCT3, COX7B, ARID5A, FCF1, EPS15, VAMP3, FBXL5, CDC42P6, MKLN1, TNRC6B, ATP6V1G1, CBX3,
MAPKAP1, PRUNE1, LINC00402, NDUFA3, CBX3P9, RNASEH1, TRAPPC12, ARK2N, LINC00562, ATP8B4, ATF1, TXNDC2, POLR2F, LINC00707, TOM1, ANP32AP1, ZNF407-AS1, SIPA1L2, PDAP1, ARHGEF6, MIR1287, UCP3, UBR4, IGHEP2, RAB5A,
KIAA0586, SAMD14, ELAVL1, SNAI3-AS1, CDKN2D, PSMA6, DYSF, MACROH2A1, PGP, PLRG1, LINC00161, HIVEP1, TUBB4B, HIF1A-AS2, COX20P1, NDUFA1, HNRNPK, PGBP, PABIR3, CHMP1A, NFYC, UBE2W, CDK5RAP2, NDUFA8, SERTAD2,
RFLNB, IDH3G, PTGES3, LNPK, MBNL1, ISCU, C22orf46P, LGR6, SERINC3, CHUK, ENSA, ALDH4A1, ARL8B, MRPL46, RAC1, GRINA, CBLB, STARD4-AS1, OSTM1, FEM1B, GNG8, HMGB1P5, LEO1, NEK9, SNAP29,
LINC00189, H2BC21, RAB3GAP2, LYAR, KCTD5, SEPTIN7, UQCRH, NRDC, APOL5, SIRT5, SMNDC1, KLHDC3, NOP16, ENOX2, OAS2, GBP4, TP53INP2, SMC6, GLMN, GABPB1, MTCH2, C3orf62, TIGAR, GTF3C6, ADPRS,
SENCR, TAF5L, CRTC3, ABCB7, TMEM233, CAMTA1-IT1, PCOLCE2, ATP5MJ, GLO1, ZNF271P, NSMCE3, FBXO28, ERAL1, NPC1, NEU4, ZNF174, CUL3, HNRNPA1P37, TFIP11, HERC4, FAM50A, WAPL, PPP2R3C, HNRNPA3P1, BAG5,
SNX27, CSGALNACT2, LPIN1, TRIP12, ATXN1, TMEM38B, COA6, SHF, GABARAPL2, DNTTIP2, MAP3K7, ITGB1BP1, DGAT1, IDI1, TM2D3, CELF2-AS1, ELMOD1, OTUD1, RIPOR2, ASNSD1, PRKAG1, ATG16L1, NFE2L1, ARPC5L, NDUFA6,
PTP4A2P2, KCNQ1DN, TMEM183AP1, PLEC, TAF15, ARID5B, PITX3, HVCN1, MAFF, CWC15, MRPL39, RABL3, TAF8, TPTE2, RPAP3, COX6C, IK, MSL3, GLRX, BAG3, SZRD1, SFXN5, MED7, CNST, NDUFA11,
MYL6B, DIABLO, MOB4, SAP30L, CDS2, NRBF2, ZDHHC3, MIER1, CKS2, CD160, RUVBL1, TIPE3, LINC00115, UBA3, ARFRP1, ETF1, SMS, SLTM, SMU1, DNASE1L1, ACBD5, ABLIM3, RRAGC, UBAC2, COX5B,
ANKRD39, TARS2, GLRX2, TUBBP1, MYOZ2, HSPA8P16, KIF13A, CNN2P9, PSMB1, RAB10, RNF122, NDUFB1, OR2K2, CYCSP40, RNF139, CDH7, NDE1, RAB35, FASTKD4, DDB1, MAP2K4P1, ABCB10, GNPDA1, TSPAN18, MTPN,
RSL24D1P11, DUTP1, CUTC, MEIOC, TTC33, DCAF4L1, RRM2B, FGF2, ATG9A, MAPK1IP1L, CSNK2B, ZRANB1, ALDH9A1, CALM2, GGTA1P, ARHGEF7, GDPD3, SAE1, RBM27, EHD1, ADAMTS6, DYNLRB1, PLEKHG1, R3HDM2, TIMM23B,
PHF20, FIP1L1, CPEB2, ATP5PD, UBE2G1, HROB, NRDE2, METTL26, MIR765, CHPT1, RRAD, IMMT, RPL26P30, RPS16P5, CDC37, ZNF408, FAM241A, HTT-AS, IL21R, APC, RNF19B, SEPTIN7P8, KLRF2, ALG1L3P, INTS13,
BAG4, SUPT6H, CDK19, ABCG1, METTL25, RNF167, JMJD6, SULF2, FBXO30, CHSY1, COQ10B, SAMD8, CARS2, TAF9, PEDS1, NAB2, IL11RA, FBH1, NFX1, SNAPC1, EIF1B, LSM3, DARS1, MED1, DGKG,
PRSS38, TBCB, MLH1, NDUFS4, CRNKL1, SOCS4, TSN, SRSF4, MED27, RPUSD3, ZNF148, CALCOCO2, ATP6V1D, ZC3H18, XRCC6, SPTSSA, GRIP2, NOL11, ZC3H13, TAOK3, HYLS1, MACF1, FBXO39, BMP2KL, AK4,
TMEM212, PANX1, RGS6, ARSG, BICRA, AK4P1, ETFB, TPD52L2, ZNF518B, NTRK3-AS1, EIF2AK4, ASAP1, APOL3, H1-3, LSM14A, CYLD, CAHM, ZFAT, RHOG, FLI1, YPEL4, GPATCH3, EVI5L, SMTNL1, CIAPIN1,
DYNC1LI1, MDFIC, GSS, SNAP47, DIPK1A, QKI, WDR62, SNRNP25, KRTAP4-1, PPP5C, IFI27, AMD1P1, RHOB, RBM18, INIP, CWC22, BICD2, YBX1P2, PPME1, AURKAP1, ASCL4, CHCHD2P9, COX7A2, TFB1M, CERS6,
PSMC5, CDKN1B, PMS2P10, SENP5, METTL15, PABPC1P3, MARK4, COPS6, RAB11A, MNAT1, MAFG, RBMS1, TNFSF9, CAMP, PUDP, RNF168, ARPC2, YME1L1, MEPCE, ACTBP2, IFFO1, RSRC1, STK38, TAP2, GATAD2B

Gene set: pancreas
A large lobulated gland of vertebrates that secretes digestive enzymes and the hormones insulin and glucagon. (BRENDA Tissue and Enzyme Source Ontology, BTO_0000988)
